Organism: Xenopus tropicalis
Source: Alliance of Genome Resources disease annotations
Evidence codes: IEA electronic annotation

Associated genes (2):
- atxn7 (ataxin 7): implicated via orthology, IEA based on ATXN7 (Hsa), Atxn7 (Mmu), SGF73 (Sce)
- atxn7l1 (ataxin 7-like 1): implicated via orthology, IEA based on SGF73 (Sce)

Disease: spinocerebellar ataxia 7
An autosomal dominant cerebellar ataxia that is characterized by ataxia, progressive vision loss, and failure to thrive, has material basis in mutation in the ATXN7 gene.
Identifier: DOID:0050958
Synonyms: ADCA, type II; autosomal dominant cerebellar ataxia, type II; olivopontocerebellar atrophy 3; olivopontocerebellar atrophy III; OPCA3; OPCA III
Parent terms: is a autosomal dominant cerebellar ataxia; is a olivopontocerebellar atrophy
